Organism: Homo sapiens
Source: Harmonizome

PAPSS1, PAPSS2, SLC26A1, SLC26A2, SLC35B2, SLC35B3 (purine ribonucleoside bisphosphate biosynthetic process; The chemical reactions and pathways resulting in the formation of a purine ribonucleoside bisphosphate, a compound consisting of a purine base linked to a ribose sugar esterified with one phosphate group attached to each of two different hydroxyl groups on the sugar. (Gene Ontology, GO_0034036))
CHST4, CHST5, HS3ST5, TPST1, TPST2, UST (protein sulfation; The addition of a sulfate group as an ester to a protein amino acid. (Gene Ontology, GO_0006477))
ABL1, LRRK2, PRKN (response to dopamine; Any process that results in a change in state or activity of a cell or an organism (in terms of movement, secretion, enzyme production, gene expression, etc.) as a result of a dopamine stimulus. (Gene Ontology, GO_1903350))
MVD, MVK, PMVK (isopentenyl diphosphate biosynthetic process; The chemical reactions and pathways resulting in the formation of isopentenyl diphosphate, an isomer of dimethylallyl diphosphate and the key precursor of all isoprenoids. (Gene Ontology, GO_0009240))
EGR2, HOXA2, MAFB (brain segmentation; Division of the brain into a series of semi-repetitive parts or segments. (Gene Ontology, GO_0035284))
CD36 (regulation of blood microparticle formation; Any process that modulates the frequency, rate or extent of blood microparticle formation. (Gene Ontology, GO_2000332))
ASS1, CPS1, DGAT2 (cellular response to oleic acid; Any process that results in a change in state or activity of a cell (in terms of movement, secretion, enzyme production, gene expression, etc.) as a result of an oleic acid stimulus. (Gene Ontology, GO_0071400))
HCAR2, IFNG, IL6 (neutrophil apoptotic process; Any apoptotic process in a neutrophil, any of the immature or mature forms of a granular leukocyte that in its mature form has a nucleus with three to five lobes connected by slender threads of chromatin, and cytoplasm containing fine inconspicuous granules and stainable by neutral dyes. (Gene Ontology, GO_0001781))
AP1G1, LAMP1 (regulation of natural killer cell degranulation; Any process that modulates the frequency, rate, or extent of natural killer cell degranulation. (Gene Ontology, GO_0043321))
PRKCD (regulation of sphingomyelin catabolic process; Any process that modulates the frequency, rate or extent of sphingomyelin catabolic process. (Gene Ontology, GO_2000754))
SSTR1, SSTR2, SSTR3, SSTR4, SSTR5 (somatostatin signaling pathway; The series of molecular signals generated as a consequence of the peptide somatostatin (SST) binding to a somatostatin receptor (SSTR). The pathway proceeds with the receptor transmitting the signal to a heterotrimeric G-protein complex and ends with regulation of a downstream cellular process, e.g. transcription. (Gene Ontology, GO_0038170))
FBL, TRMT112 (peptidyl-glutamine methylation; The addition of a methyl group to a glutamine residue in a protein. (Gene Ontology, GO_0018364))
RAB32, RAB38 (melanosome assembly; The aggregation, arrangement and bonding together of a set of components to form a melanosome, a tissue-specific, membrane-bounded cytoplasmic organelle within which melanin pigments are synthesized and stored. (Gene Ontology, GO_1903232))
COL1A1, PON1 (response to fluoride; Any process that results in a change in state or activity of a cell or an organism (in terms of movement, secretion, enzyme production, gene expression, etc.) as a result of a fluoride stimulus. (Gene Ontology, GO_1902617))
KIT (mast cell proliferation; The expansion of a mast cell population by cell division. (Gene Ontology, GO_0070662))
FZD1, HILPDA, SERPINB3 (autocrine signaling; Signaling between cells of the same type. The signal produced by the signaling cell binds to a receptor on, and affects a cell of the same type. (Gene Ontology, GO_0035425))
BGLAP, F7, GAS6 (response to vitamin k; Any process that results in a change in state or activity of a cell or an organism (in terms of movement, secretion, enzyme production, gene expression, etc.) as a result of a vitamin K stimulus. (Gene Ontology, GO_0032571))
SVIP (positive regulation of protein lipidation; Any process that activates or increases the frequency, rate or extent of protein lipidation. (Gene Ontology, GO_1903061))
DCC, NTN1, UNC5A, UNC5B, UNC5C (anterior/posterior axon guidance; The process in which the migration of an axon growth cone is directed to a specific target site along the anterior-posterior body axis in response to a combination of attractive and repulsive cues. The anterior-posterior axis is defined by a line that runs from the head or mouth of an organism to the tail or opposite end of the organism. (Gene Ontology, GO_0033564))
BCL11B, LEF1, LIG4, PRKDC, TCF7 (t cell receptor v(d)j recombination; The process in which T cell receptor V, D, and J, or V and J gene segments, depending on the specific locus, are recombined within a single locus utilizing the conserved heptamer and nonomer recombination signal sequences (RSS). (Gene Ontology, GO_0033153))
PLD2, RAB3A, RAB5A (synaptic vesicle recycling; The trafficking of synaptic vesicles from the pre-synaptic membrane so the vesicle can dock and prime for another round of exocytosis and neurotransmitter release. Recycling occurs after synaptic vesicle exocytosis, and is necessary to replenish presynaptic vesicle pools, sustain transmitter release and preserve the structural integrity of the presynaptic membrane. (Gene Ontology, GO_0036465))
TFAP2B (cellular urea homeostasis; Any biological process involved in the maintenance of an internal steady state of urea at the level of the cell. (Gene Ontology, GO_0097277))
BAX, MAST2, NPHP1, RHBDD1, SOX3 (spermatid differentiation; The process whose specific outcome is the progression of a spermatid over time, from initial commitment of the cell to a specific fate, to the fully functional differentiated cell. (Gene Ontology, GO_0048515))
ETV5, ING2, ZBTB16 (male germ-line stem cell asymmetric division; The self-renewing division of a germline stem cell in the male gonad, to produce a daughter stem cell and a daughter germ cell, which will divide to form the male gametes. (Gene Ontology, GO_0048133))
AMY2A, LCT, MGAM, SI, TREH (polysaccharide digestion; The whole of the physical, chemical, and biochemical processes carried out by living organisms to break down ingested polysaccharides into components that may be easily absorbed and directed into metabolism. (Gene Ontology, GO_0044245))
TGFBR2, TULP3 (bronchus morphogenesis; The process in which the bronchus is generated and organized. The bronchus is the portion of the airway that connects to the lungs. (Gene Ontology, GO_0060434))
SLC11A1 (interleukin-3 production; The appearance of interleukin-3 due to biosynthesis or secretion following a cellular stimulus, resulting in an increase in its intracellular or extracellular levels. (Gene Ontology, GO_0032632))
KARS1 (lysyl-trna aminoacylation; The process of coupling lysine to lysyl-tRNA, catalyzed by lysyl-tRNA synthetase. In tRNA aminoacylation, the amino acid is first activated by linkage to AMP and then transferred to either the 2'- or the 3'-hydroxyl group of the 3'-adenosine residue of the tRNA. (Gene Ontology, GO_0006430))
HRH2 (histamine-induced gastric acid secretion; The regulated release of gastric acid induced by the interaction of histamine with H2 type receptor receptors with subsequent activation of adenylate cyclase and elevation of intracellular cyclic AMP. (Gene Ontology, GO_0001697))
FOXJ1, IL13 (regulation of lung ciliated cell differentiation; Any process that modulates the frequency, rate or extent of lung ciliated cell differentiation. (Gene Ontology, GO_1901246))

Collection: GO Biological Process Annotations 2015
